Organism: Homo sapiens
Source: Alliance of Genome Resources disease annotations
Evidence codes: IAGP association of genotype and phenotype

Associated genes (1):
- MAF (MAF bZIP transcription factor): implicated, IAGP

Disease: Ayme-Gripp syndrome
A syndrome characterized by congenital cataracts, sensorineural hearing loss, intellectual disability, seizures, brachycephaly, a distinctive flat facial appearance, and reduced growth that has material basis in heterozygous mutation in MAF on chromosome 16q23.2.
Identifier: DOID:0111688
Synonyms: AYGRP; congenital cataracts with sensorineural deafness, Down syndrome-like facial appearance, short stature, and mental retardation
Parent terms: is a autosomal dominant disease; is a sensorineural hearing loss; is a intellectual disability; is a syndrome; is a cataract; is a Facies; is a Growth Disorders
